# taste receptor activity

Organism: Homo sapiens
Source: Harmonizome dataset GO Molecular Function Annotations 2015
Set type: molecular function

Combining with soluble compounds to initiate a change in cell activity. These receptors are responsible for the sense of taste. (Gene Ontology, GO_0008527)

Genes (32):
TAS2R41, TAS2R40, TAS2R8, TAS2R60, OR2A4, FFAR4, TAS2R38, TAS1R3, TAS2R1, TAS2R10, TAS2R19, TAS2R39, TAS2R7, TAS1R2, TAS2R5, TAS2R31, TAS2R13, TAS2R4, TAS1R1, TAS2R50, OR2A2, TAS2R16, OR2A25, OR1N1, TAS2R3,
PKD2L1, TAS2R30, TAS2R14, TAS2R9, TAS2R43, TAS2R46, PKD1L3

Link: http://amigo.geneontology.org/amigo/term/GO:0008527
